GOBP_RESPONSE_TO_DIETARY_EXCESS
Homo sapiens, MSigDB 2026.2.Hs, GO biological process

response to dietary excess

Exact source: GO:0002021

Members (18):
- WNK4 (WNK lysine deficient protein kinase 4)
- OMA1 (OMA1 zinc metallopeptidase)
- SCTR (secretin receptor)
- UCP1 (uncoupling protein 1)
- LEP (leptin)
- STK39 (serine/threonine kinase 39)
- GUCA2B (guanylate cyclase activator 2B)
- TRPV4 (transient receptor potential cation channel subfamily V member 4)
- SGIP1 (SH3GL interacting endocytic adaptor 1)
- GFRAL (GDNF family receptor alpha like)
- CNTN2 (contactin 2)
- HSP90AA1 (heat shock protein 90 alpha family class A member 1)
- SCT (secretin)
- BMP8A (bone morphogenetic protein 8a)
- GDF15 (growth differentiation factor 15)
- SORL1 (sortilin related receptor 1)
- RASAL2 (RAS protein activator like 2)
- APPL2 (adaptor protein, phosphotyrosine interacting with PH domain and leucine zipper 2)
